hsa-miR-1268
Homo sapiens, Harmonizome dataset TargetScan Predicted Nonconserved microRNA Targets

microRNA 1268a. microRNAs (miRNAs) are short (20-24 nt) non-coding RNAs that are involved in post-transcriptional regulation of gene expression in multicellular organisms by affecting both the stability and translation of mRNAs. miRNAs are transcribed by RNA polymerase II as part of capped and polyadenylated primary transcripts (pri-miRNAs) that can be either protein-coding or non-coding. The primary transcript is cleaved by the Drosha ribonuclease III enzyme to produce an approximately 70-nt stem-loop precursor miRNA (pre-miRNA), which is further cleaved by the cytoplasmic Dicer ribonuclease to generate the mature miRNA and antisense miRNA star (miRNA*) products. The mature miRNA is incorporated into a RNA-induced silencing complex (RISC), which recognizes target mRNAs through imperfect base pairing with the miRNA and most commonly results in translational inhibition or destabilization of the target mRNA. The RefSeq represents the predicted microRNA stem-loop. [provided by RefSeq, Sep 2009] (NCBI Entrez Gene Database, 100302233)

Link: http://www.targetscan.org/cgi-bin/targetscan/vert_70/targetscan.cgi?mirg=hsa-miR-1268
Set type: microRNA
Association: target gene-microRNA associations predicted using nonconserved miRNA seed sequences
Measurement: association by computational motif search

Genes (167):
GLI3, ZNF554, SPMIP5, FCRL6, MILR1, ATOSB, TGFB1I1, COG2, TMEM229A, TADA3, PADI2, KIDINS220, NKAIN2, RNF39, COX6B2, SPACA7, NOCT, CAMLG, ZNF740, GATA4, PDCD11, ITGAM, CPSF2, INMT, DUS1L,
ZNF587, EFR3B, PYY, HES3, HOGA1, APOL6, C1orf210, LLGL1, SLC15A1, CSMD3, GPANK1, LGI3, CHMP6, LTO1, PPID, GFRAL, B4GALNT3, DNAL4, CPT1B, ZNF493, SMARCC1, CCDC125, SLC12A9, LURAP1L, ZNF621,
ZNF784, ZBTB3, PTPRN, APOBEC3D, CCNF, SNX15, PCARE, ZNF431, UFM1, CLSTN1, TMCO4, EEPD1, UNC5A, TERF1, CACNG3, DBH, HPSE, MS4A10, ADAMTS4, FOXD4L1, TMEM209, MGRN1, SCGB1A1, FBXO46, TVP23C,
ARHGAP11A, TAF8, FOXD4L3, FOXD4L4, RPUSD1, FOXD4L5, FOXD4L6, TIMM10B, PDE6B, SLC5A5, KXD1, TSPAN15, SIGLEC8, P2RY11, TBX5, SCML2, GDF10, FAM234A, PPAN-P2RY11, MPIG6B, AUNIP, TDRD1, EOGT, MOAP1, MROH6,
GGA2, ADPGK, ADAMTS17, SLC36A2, IQCJ, MRPL4, SACK1H, BNIPL, C20orf203, DNAJC5, SNX6, WHAMM, INPP5B, PSD4, PTGIS, TRIM13, TPMT, LRTOMT, FTO, MYLK3, SERF1B, ZNF765, EHD2, ZNF785, SERF1A,
EFNB1, LZTS1, CFAP418, SLX4, GPR132, RASGRP4, C16orf54, BMP8A, TLE5, ZNF319, ANKRD13B, KCNE4, IP6K1, SKA1, CHSY1, SLC30A6, HELZ2, MSMO1, PAPLN, ERCC1, ZHX3, IGFBP3, DRC8, MDM2, ZNF345,
ADGRA1, DENR, HRAS, FUT2, RCC1, TBC1D13, CACNG8, RABL2B, GPR37L1, RABL2A, FAM114A1, POM121C, MMEL1, FAM43B, SLC6A8, NFATC1, RFLNB
